DNA-binding transcription activator activity, RNA polymerase II-specific
Aspergillus nidulans FGSC A4, Gene Ontology annotations

A DNA-binding transcription factor activity that activates or increases transcription of specific gene sets transcribed by RNA polymerase II.

Identifier: GO:0001228
Synonyms: RNA polymerase II transcription regulatory region sequence-specific DNA binding transcription factor activity involved in positive regulation of transcription; transcriptional activator activity, RNA polymerase II transcription regulatory region sequence-specific DNA binding
Parent terms: is a DNA-binding transcription factor activity, RNA polymerase II-specific; is a DNA-binding transcription activator activity
Aspect: molecular function
Evidence codes: IBA biological aspect of ancestor; IEA electronic annotation

Genes annotated directly (4):
- ANIA_03154 (protein rgdA): enables, IBA; IEA
- hapE (CCAAT-binding factor complex subunit HapE): contributes to, IEA
- ANIA_08858 (protein mcnB): enables, IEA
- ANIA_06715 (putative APSES transcription factor (MbpA)): enables, IBA; IEA

Genes annotated directly: enables, IBA (39):
ANIA_00364, ANIA_01518, ANIA_01820, ANIA_01962, ANIA_02553, ANIA_02597, ANIA_03050, ANIA_03506, ANIA_03549, ANIA_04062, ANIA_04361, ANIA_04878, ANIA_04900, ANIA_05182, ANIA_05349, ANIA_05405, ANIA_06430, ANIA_06503, ANIA_06806, ANIA_06828, ANIA_07332, ANIA_07923, ANIA_08092, ANIA_08103, ANIA_08529,
ANIA_08772, ANIA_08774, ANIA_09373, ANIA_10467, ANIA_10775, ANIA_11165, ANIA_11793, apdR, crzA, flbB, hapX, kapC, MAT2, rsmA
